Organism: Mus musculus
Source: Gene Ontology annotations
Aspect: biological process
Evidence codes: IBA biological aspect of ancestor; IEA electronic annotation; IMP mutant phenotype; ISO sequence orthology

Genes annotated directly (9):
- Acd (adrenocortical dysplasia): involved in, IBA; IEA; ISO
- Ankrd66 (ankyrin repeat domain 66): involved in, IBA
- Atr (ataxia telangiectasia and Rad3 related): involved in, ISO
- Atrx (ATRX, chromatin remodeler): involved in, IMP (has input Cbx5) PMID:20110566
- Potefam3a (POTE ankyrin domain family member 3A): involved in, IBA
- Terf2 (telomeric repeat binding factor 2): involved in, IBA; IEA; ISO
- Tinf2 (Terf1 (TRF1)-interacting nuclear factor 2): involved in, ISO
- Tnks (tankyrase, TRF1-interacting ankyrin-related ADP-ribose polymerase): involved in, IBA; IEA; ISO
- Tnks2 (tankyrase, TRF1-interacting ankyrin-related ADP-ribose polymerase 2): involved in, IBA; ISO

Genes annotated directly: involved in, IEA; ISO (4):
- Pinx1 (PIN2/TERF1 interacting, telomerase inhibitor 1)
- Xrcc5 (X-ray repair complementing 5)
- Terf2ip (telomeric repeat binding factor 2, interacting protein)
- Tpp1 (tripeptidyl peptidase I)

GO term: protein localization to chromosome, telomeric region
Any process in which a protein is transported to, or maintained at, the telomeric region of a chromosome.
Identifier: GO:0070198
Synonyms: protein localisation to chromosome, telomeric region; protein localization to telomere
Parent terms: is a protein localization to chromosome
